Gene set: breathing
Species: Homo sapiens
Database: Harmonizome dataset GeneRIF Biological Term Annotations
Description: The process of gaseous exchange between an organism and its environment. In plants, microorganisms, and many small animals, air or water makes direct contact with the organism's cells or tissue fluids, and the processes of diffusion supply the organism with dioxygen (O2) and remove carbon dioxide (CO2). In larger animals the efficiency of gaseous exchange is improved by specialized respiratory organs, such as lungs and gills, which are ventilated by breathing mechanisms. (Gene Ontology, GO_0007585)
Set type: biological term
Association: gene-biological term associations from literature-supported statements describing functions of genes
Measurement: association by literature curation

Genes (22):
ACHE, APOE, CDKL5, CYSLTR1, CYSLTR2, EPO, FOS, H3C14, ICAM1, IL1B, IL6, ITGAL, LPCAT1, MECP2, NDN, NPPA, NPPB, PHOX2B, PON1, PROC, SCNN1B, SST
